Organism: Canis lupus familiaris
Source: Gene Ontology annotations
Aspect: biological process
Evidence codes: IEA electronic annotation

Genes annotated directly (2):
- WDR82 (WD repeat domain 82): involved in, IEA
- ZC3H4 (zinc finger CCCH-type containing 4): involved in, IEA

GO term: negative regulation of lncRNA transcription
Any process that decreases the frequency, rate or extent of the synthesis of a lncRNA.
Identifier: GO:0140744
Parent terms: is a negative regulation of DNA-templated transcription; is a regulation of lncRNA transcription
Regulates: negatively regulates lncRNA transcription
